Disease: Denys-Drash syndrome
Species: Xenopus tropicalis
Database: Alliance of Genome Resources disease annotations
Description: A syndrome that is characterized by the association of diffuse mesangial sclerosis (DMS), male pseudohermaphroditism with a 46,XY karyotype, and nephroblastoma that derives from an abnormality in the WT1 gene (Wilms' tumor suppressor gene).
Identifier: DOID:3764
Synonyms: DDS; Drash syndrome; nephropathy, Wilms tumor, and genital anomalies; pseudohermaphroditism, nephron disorder and Wilms' tumor; Wilms tumor and pseudohermaphroditism; Wilms tumor and pseudo- or true hermaphroditism
Parent terms: is a autosomal dominant disease; is a nephroblastoma; is a syndrome; is a 46, XY Disorders of Sex Development
Evidence codes: IEA electronic annotation

Associated genes (1):
- wt1 (WT1 transcription factor): implicated via orthology, IEA based on WT1 (Hsa), Wt1 (Mmu)
